# Negative Regulation of Reactive Oxygen Species Biosynthetic Process (GO:1903427)

Organism: Homo sapiens
Source: Enrichr library GO Biological Process 2026
Set type: genes annotated to a Gene Ontology biological process
Resource: http://www.geneontology.org/

Genes (12):
MPV17L ABCD2 ABCB7 PARK7 PPARA TRAP1 HIF1A FYN ABCD1 PAGE4 SLC18A2 INS
